# aralkylamine N-acetyltransferase activity

Organism: Caenorhabditis elegans
Source: Gene Ontology annotations
Aspect: molecular function
Evidence codes: IEA electronic annotation

Catalysis of the reaction: a 2-arylethylamine + acetyl-CoA = an N-acetyl-2-arylethylamine + CoA + H+.

Genes annotated directly: enables, IEA (8):
R05H10.1 M7.12 R05H10.7 M7.8 W02D7.4 T10B5.4 W02D7.5 R13D11.4

Identifier: GO:0004059
Parent terms: is a N-acetyltransferase activity
